GO term: histone H3K18 acetyltransferase activity
Species: Candidozyma auris
Database: Gene Ontology annotations
Description: Catalysis of the reaction: acetyl-CoA + histone H3 L-lysine (position 18) = CoA + histone H3 N6-acetyl-L-lysine (position 18).
Identifier: GO:0043993
Synonyms: histone acetylase activity (H3-K18 specific); histone acetyltransferase activity (H3-K18 specific); histone H3-K18 acetyltransferase activity; histone lysine N-acetyltransferase activity (H3-K18 specific)
Parent terms: is a histone H3 acetyltransferase activity
Aspect: molecular function
Evidence codes: IEA electronic annotation; IMP mutant phenotype

Genes annotated directly (1):
- GCN5 (histone acetyltransferase GCN5): enables, IMP PMID:40394068; IEA
